# TBC1D15

Organism: Homo sapiens
Source: Harmonizome dataset NURSA Protein-Protein Interactions
Set type: interacting protein
Association: protein-protein associations by co-occurrence of proteins in complexes recovered using IP-MS
Measurement: protein complex by immuno-precipitation followed by mass spectrometry

TBC1 domain family, member 15. This gene encodes a member of the Ras-like proteins in brain-GTPase activating protein superfamily that share a conserved Tre-2/Bub2/Cdc16 domain. The encoded protein interacts with Ras-like protein in brain 5A and may function as a regulator of intracellular trafficking. Alternate splicing results in multiple transcript variants. [provided by RefSeq, Apr 2009] (NCBI Entrez Gene Database, 64786)

Genes (4):
- SAMD1 (sterile alpha motif domain containing 1)
- RNH1 (ribonuclease/angiogenin inhibitor 1)
- NF1 (neurofibromin 1)
- LMO7 (LIM domain 7)

Link: http://www.ncbi.nlm.nih.gov/gene/64786
